# membrane fusion

Organism: Bos taurus
Source: Gene Ontology annotations
Aspect: biological process
Evidence codes: IBA biological aspect of ancestor; IEA electronic annotation; ISS sequence or structural similarity

The membrane organization process that joins two lipid bilayers to form a single membrane.

Genes annotated directly (3):
- CHP1 (calcineurin like EF-hand protein 1): involved in, ISS
- HACE1 (HECT domain and ankyrin repeat containing E3 ubiquitin protein ligase 1): involved in, ISS; IBA
- VPS33B (VPS33B late endosome and lysosome associated): involved in, ISS

Genes annotated directly: involved in, IEA (14):
- STX3 (syntaxin 3)
- STX18 (syntaxin 18)
- DCSTAMP (dendrocyte expressed seven transmembrane protein)
- BNIP1 (BCL2 interacting protein 1)
- SEC22B (SEC22 homolog B, vesicle trafficking protein)
- VTI1A (vesicle transport through interaction with t-SNAREs 1A)
- STX6 (syntaxin 6)
- STX16 (syntaxin 16)
- STX2 (syntaxin 2)
- VTI1B (vesicle transport through interaction with t-SNAREs 1B)
- BET1L (Bet1 golgi vesicular membrane trafficking protein like)
- STX12 (syntaxin 12)
- USE1 (unconventional SNARE in the ER 1)
- STX5 (syntaxin 5)

Genes annotated directly: involved in, IBA (5):
- DYSF (dysferlin)
- FER1L5 (fer-1 like family member 5)
- HUWE1 (HECT, UBA and WWE domain containing E3 ubiquitin protein ligase 1)
- MYOF (myoferlin)
- USO1 (USO1 vesicle transport factor)

Further genes annotated to more specific terms (58):
ARL8B, ATL1, ATL3, ATP13A2, CAV2, CHMP3, CLN3, CLTRN, EEA1, EPG5, GOSR1, GOSR2, MYH10, NECTIN2, NKD2, PIKFYVE, PIP4K2A, PIP4K2B, RAB20, RAB2A, RAB34, RAB39A, RAB4B, RAB7A, RAB7B,
RUBCNL, RUFY1, RUFY4, SNAP25, SNAP29, SNAP47, SNCA, STX11, STX17, STX19, STX1A, STX1B, STX4, STX7, STX8, STXBP2, TGFBRAP1, TLK1, TMEM175, VAMP1, VAMP2, VAMP3, VAMP4, VAMP7, VAMP8,
VPS16, VPS33A, VPS41, VPS4A, VPS8, YIPF5, YIPF7, YKT6

Identifier: GO:0061025
Synonyms: cellular membrane fusion
Parent terms: is a membrane organization
Child terms with annotated genes: membrane fusion involved in acrosome reaction (1); fusion of virus membrane with host plasma membrane (1); organelle membrane fusion (62)
